Gene list: PMC9691391-7945884.f3.pdf-186-ENSG00000140993 TIGD7
Species: Homo sapiens
Database: Enrichr library Rummagene transcription factors
Study: PMC9691391
Set type: gene sets mined from supplementary tables of open-access papers
Resource: https://rummagene.com/

Genes (33):
NAA38 GFM1 CIB2 ACHE TYSND1 TBPL1 LRRC8B DNAJC10 TTC9C RUBCN SMARCD3 RHPN1 PYM1 DCUN1D4 EIF3CL PPCS MTHFSD EIF3C TXN2 NDUFC1 DNAAF2 MBD5 KMT5C POLQ VPS9D1
SEC61B MZF1 FOXN2 CSPP1 STRN3 PTK2B PLBD1 TCFL5
